localization within membrane
Candida albicans SC5314, Gene Ontology annotations

Any process in which a substance or cellular entity, such as a protein complex or organelle, is transported to, and/or maintained in, a specific location within a membrane.

Identifier: GO:0051668
Synonyms: establishment and maintenance of localization in membrane; establishment and maintenance of position in membrane; localisation within membrane; localization to membrane
Parent terms: is a cellular localization
Child terms with annotated genes: membrane raft localization (2); protein localization to membrane (29); establishment of protein localization to membrane (63); vesicle-mediated transport to the plasma membrane (33)
Aspect: biological process
Evidence codes: IMP mutant phenotype

Genes annotated directly (2):
- IPT1 (inositolphosphotransferase): acts upstream of or within, IMP PMID:16246085
- ERG1 (squalene monooxygenase): acts upstream of or within, IMP PMID:16246085

Further genes annotated to more specific terms (91):
- ACT1 (actin)
- APL2 (Apl2p)
- APL4 (Apl4p)
- APM1 (Apm1p)
- ARL3 (Arf family GTPase)
- BUD7 (exomer complex subunit)
- CAALFM_C101940CA (signal recognition particle subunit)
- CAALFM_C102760WA (guanine nucleotide exchange factor)
- CAALFM_C103920CA (palmitoyltransferase)
- CAALFM_C105660CA (uncharacterized protein)
- CAALFM_C108340CA (uncharacterized protein)
- CAALFM_C109280WA (uncharacterized protein)
- CAALFM_C200320WA (GET complex subunit)
- CAALFM_C202000WA (uncharacterized protein)
- CAALFM_C306050CA (uncharacterized protein)
- CAALFM_C306750WA (translocon subunit)
- CAALFM_C306970WA (signal recognition particle subunit)
- CAALFM_C306990WA (palmitoyltransferase)
- CAALFM_C307170CA (GTPase-activating protein)
- CAALFM_C403930CA (RNA-binding signal recognition particle subunit)
- CAALFM_C404440WA (Sec63 complex subunit)
- CAALFM_C501170WA (uncharacterized protein)
- CAALFM_C501440CA (palmitoyltransferase)
- CAALFM_C502210WA (uncharacterized protein)
- CAALFM_C504550WA (uncharacterized protein)
- CAALFM_C504620CA (membrane insertase)
- CAALFM_C601210WA (uncharacterized protein)
- CAALFM_C602470WA (signal recognition particle subunit)
- CAALFM_C604440CA (uncharacterized protein)
- CAALFM_C701480WA (palmitoyltransferase)
- CAALFM_C701600WA (membrane insertase)
- CAALFM_C702470CA (uncharacterized protein)
- CAALFM_C703830CA (uncharacterized protein)
- CAALFM_CR00870CA (palmitoyltransferase)
- CAALFM_CR00890CA (uncharacterized protein)
- CAALFM_CR01260WA (uncharacterized protein)
- CAALFM_CR01490CA (Arf family guanine nucleotide exchange factor)
- CAALFM_CR02610CA (FG-nucleoporin)
- CAALFM_CR03640CA (uncharacterized protein)
- CAALFM_CR05310WA (uncharacterized protein)
- CAALFM_CR05970CA (bifunctional AAA family ATPase chaperone/translocase)
- CHS5 (Chs5p)
- CHS6 (Chs6p)
- DNF3
- DRS2
- EFR3
- EGD2 (Egd2p)
- EMP70 (Emp70p)
- ENT3 (Ent3p)
- ERG11 (sterol 14-demethylase)
- EXO84 (exocyst subunit)
- GEA2 (Arf family guanine nucleotide exchange factor)
- GGA2 (phosphatidylinositol 4-phosphate-binding protein)
- KAR2 (Hsp70 family ATPase)
- MDM10 (Mdm10p)
- MIM1 (Mim1p)
- NCE102 (Nce102p)
- NMT1 (glycylpeptide N-tetradecanoyltransferase)
- PEX19 (Pex19p)
- PEX3 (Pex3p)
- PIKA (1-phosphatidylinositol 4-kinase)
- PIKALPHA
- RAS1 (Ras family GTPase)
- RCY1 (Rcy1p)
- RGD1 (Rgd1p)
- SAM37 (SAM complex subunit)
- SAM50 (SAM complex subunit)
- SAM51 (Sam51p)
- SEC10 (exocyst subunit)
- SEC15 (Rab GTPase-binding exocyst subunit)
- SEC18 (AAA family ATPase)
- SEC3 (GTP-Rho binding exocyst subunit)
- SEC4 (Rab family GTPase)
- SEC5 (exocyst subunit)
- SEC61 (translocon subunit)
- SEC62 (Sec63 complex subunit)
- SEC63
- SEC65 (RNA-binding signal recognition particle subunit)
- SEC8 (exocyst subunit)
- SFH5 (Sfh5p)
- SGT2 (Sgt2p)
- SNX4 (Snx4p)
- SRO77 (putative Rab GTPase-binding protein)
- SRP101 (Signal recognition particle receptor subunit alpha)
- SRP54 (RNA-binding signal recognition particle subunit)
- SSH1 (Ssh1p)
- SYS1 (Sys1p)
- TOM7 (Tom7p)
- VAC7 (Vac7p)
- VPS35 (retromer subunit)
- VPS52 (Vps52p)
